# MP_ABNORMAL_AXON_GUIDANCE

Organism: Mus musculus
Source: MSigDB 2026.2.Mm, Mammalian Phenotype Ontology

any anomaly in the signaling mechanisms that allow precise navigation and connections of axonal growth cones to effector tissues

Members (109):
- Arfgef1 (ARF guanine nucleotide exchange factor 1)
- Auts2 (autism susceptibility candidate 2)
- Avil (advillin)
- B4gat1 (beta-1,4-glucuronyltransferase 1)
- Basp1 (brain abundant, membrane attached signal protein 1)
- Bax (BCL2-associated X protein)
- Bhlhe22 (basic helix-loop-helix family, member e22)
- Bmpr1b (bone morphogenetic protein receptor, type 1B)
- Cdk14 (cyclin dependent kinase 14)
- Cdk5r1 (cyclin dependent kinase 5, regulatory subunit 1)
- Celf2 (CUGBP, Elav-like family member 2)
- Celsr3 (cadherin, EGF LAG seven-pass G-type receptor 3)
- Chn1 (chimerin 1)
- Chst14 (carbohydrate sulfotransferase 14)
- Cntf (ciliary neurotrophic factor)
- Cntn1 (contactin 1)
- Cpeb4 (cytoplasmic polyadenylation element binding protein 4)
- Crppa (CDP-L-ribitol pyrophosphorylase A)
- Dcc (DCC netrin 1 receptor)
- Dclk1 (doublecortin-like kinase 1)
- Dlx5 (distal-less homeobox 5)
- Dpysl3 (dihydropyrimidinase-like 3)
- Efhd1 (EF hand domain containing 1)
- Efnb2 (ephrin B2)
- En1 (engrailed 1)
- Enah (ENAH actin regulator)
- Enpp2 (ectonucleotide pyrophosphatase/phosphodiesterase 2)
- Epha4 (Eph receptor A4)
- Epha8 (Eph receptor A8)
- Ephb1 (Eph receptor B1)
- Ephb2 (Eph receptor B2)
- Fezf1 (Fez family zinc finger 1)
- Fezf2 (Fez family zinc finger 2)
- Fgf13 (fibroblast growth factor 13)
- Gap43 (growth associated protein 43)
- Gata3 (GATA binding protein 3)
- Gdap1 (ganglioside-induced differentiation-associated-protein 1)
- Gphn (gephyrin)
- Gpm6a (glycoprotein m6a)
- Hoxb1 (homeobox B1)
- Hspa5 (heat shock protein family A (Hsp70) member 5)
- Kif20b (kinesin family member 20B)
- Kif26a (kinesin family member 26A)
- Kif2a (kinesin family member 2A)
- Klf7 (Kruppel-like transcription factor 7 (ubiquitous))
- L1cam (L1 cell adhesion molecule)
- Lepr (leptin receptor)
- Lhx5 (LIM homeobox protein 5)
- Litchi (long non-coding RNA in Chat intron)
- Lnx1 (ligand of numb-protein X 1)
- Lrrk2 (leucine-rich repeat kinase 2)
- Map1b (microtubule-associated protein 1B)
- Mapk8ip3 (mitogen-activated protein kinase 8 interacting protein 3)
- Mapt (microtubule-associated protein tau)
- Megf8 (multiple EGF-like-domains 8)
- Mesp2 (mesoderm posterior 2)
- Met (met proto-oncogene, receptor tyrosine kinase)
- Mmp24 (matrix metallopeptidase 24)
- Mnx1 (motor neuron and pancreas homeobox 1)
- Musk (muscle, skeletal, receptor tyrosine kinase)
- Mycbp2 (MYC binding protein 2, E3 ubiquitin protein ligase)
- Ncald (neurocalcin delta)
- Ncl
- Nefh (neurofilament, heavy polypeptide)
- Nfia (nuclear factor I/A)
- Ngef (neuronal guanine nucleotide exchange factor)
- Ngfr (nerve growth factor receptor (TNFR superfamily, member 16))
- Nkx2-9 (NK2 homeobox 9)
- Nmnat2 (nicotinamide nucleotide adenylyltransferase 2)
- Nr2f1 (nuclear receptor subfamily 2, group F, member 1)
- Nr4a3 (nuclear receptor subfamily 4, group A, member 3)
- Nrn1 (neuritin 1)
- Nrp1 (neuropilin 1)
- Nrp2 (neuropilin 2)
- Ntn1 (netrin 1)
- Ntrk1 (neurotrophic tyrosine kinase, receptor, type 1)
- Ntrk2 (neurotrophic tyrosine kinase, receptor, type 2)
- P2ry2 (purinergic receptor P2Y, G-protein coupled 2)
- Pak4 (p21 (RAC1) activated kinase 4)
- Pax2 (paired box 2)
- Pex10 (peroxisomal biogenesis factor 10)
- Plxna3 (plexin A3)
- Plxna4 (plexin A4)
- Prdm8 (PR domain containing 8)
- Prokr2 (prokineticin receptor 2)
- Ptprs (protein tyrosine phosphatase receptor type S)
- Rhoq (ras homolog family member Q)
- Robo1 (roundabout guidance receptor 1)
- Robo2 (roundabout guidance receptor 2)
- Robo3 (roundabout guidance receptor 3)
- Rtn4 (reticulon 4)
- Rtn4r (reticulon 4 receptor)
- Sema3f (sema domain, immunoglobulin domain (Ig), short basic domain, secreted, (semaphorin) 3F)
- Sema7a (sema domain, immunoglobulin domain (Ig), and GPI membrane anchor, (semaphorin) 7A)
- Sh2d3c (SH2 domain containing 3C)
- Silc1 (sciatic injury induced lincRNA upregulator of SOX11)
- Sox10 (SRY (sex determining region Y)-box 10)
- Srrm4 (serine/arginine repetitive matrix 4)
- Stmn2 (stathmin-like 2)
- Syn3 (synapsin III)
- Tbc1d24 (TBC1 domain family, member 24)
- Tecr (trans-2,3-enoyl-CoA reductase)
- Thap1 (THAP domain containing, apoptosis associated protein 1)
- Tubb3 (tubulin, beta 3 class III)
- Unc5d (unc-5 netrin receptor D)
- Vax1 (ventral anterior homeobox 1)
- Vax2 (ventral anterior homeobox 2)
- Zbtb18 (zinc finger and BTB domain containing 18)
- Zfyve26 (zinc finger, FYVE domain containing 26)

Exact source: MP:0002961
